positive regulation of natural killer cell differentiation
Bos taurus, Gene Ontology annotations

Any process that activates or increases the frequency, rate or extent of natural killer cell differentiation.

Identifier: GO:0032825
Synonyms: positive regulation of NK cell differentiation; up regulation of natural killer cell differentiation; up-regulation of natural killer cell differentiation; upregulation of natural killer cell differentiation
Parent terms: is a positive regulation of natural killer cell activation; is a regulation of natural killer cell differentiation; is a positive regulation of lymphocyte differentiation
Regulates: positively regulates natural killer cell differentiation
Aspect: biological process
Evidence codes: IEA electronic annotation

Genes annotated directly (2):
- RASGRP1 (RAS guanyl releasing protein 1): involved in, IEA
- ZBTB1 (zinc finger and BTB domain containing 1): involved in, IEA
